Organism: Homo sapiens
Source: miEAA, NPInter mature

microRNAs (13):
hsa-miR-106a-3p, hsa-miR-142-3p, hsa-miR-186-3p, hsa-miR-199a-5p, hsa-miR-199b-5p, hsa-miR-28-3p, hsa-miR-299-3p, hsa-miR-3129-5p, hsa-miR-378c, hsa-miR-499a-3p, hsa-miR-542-3p, hsa-miR-5590-3p, hsa-miR-9-5p

microRNA set: RP11-174G6.5
